Organism: Danio rerio
Source: Alliance of Genome Resources disease annotations
Evidence codes: IEA electronic annotation

Associated genes (6):
- ccr11.1 (chemokine (C-C motif) receptor 11.1): marker via orthology, IEA based on CCR5 (Hsa)
- ccr2 (C-C motif chemokine receptor 2): marker via orthology, IEA based on CCR5 (Hsa)
- il6 (interleukin 6 (interferon, beta 2)): marker via orthology, IEA based on IL6 (Hsa)
- maml1 (mastermind-like transcriptional coactivator 1): implicated via orthology, IEA based on MAML1 (Hsa)
- tnfa (tumor necrosis factor a (TNF superfamily, member 2)): marker via orthology, IEA based on TNF (Hsa)
- tnfb (tumor necrosis factor b (TNF superfamily, member 2)): marker via orthology, IEA based on TNF (Hsa)

Disease: keratoconjunctivitis sicca
Drying and inflammation of the conjunctiva as a result of insufficient lacrimal secretion. When found in association with XEROSTOMIA and polyarthritis, it is called SJOGREN'S SYNDROME.
Identifier: DOID:12895
Synonyms: KCS
Parent terms: is a dry eye syndrome; is a keratoconjunctivitis
